Set: Cytotoxic T cell:Blood
Species: Homo sapiens
Database: Enrichr library CellMarker Augmented 2021
Set type: marker genes of a cell type
Resource: http://biocc.hrbmu.edu.cn/CellMarker/

Genes (100):
- AIF1 (allograft inflammatory factor 1)
- ALOX5AP (arachidonate 5-lipoxygenase activating protein)
- AOAH (acyloxyacyl hydrolase)
- APOBR (apolipoprotein B receptor)
- ARHGAP25 (Rho GTPase activating protein 25)
- ARHGAP30 (Rho GTPase activating protein 30)
- ARHGAP9 (Rho GTPase activating protein 9)
- BIN2 (bridging integrator 2)
- C11orf21 (chromosome 11 open reading frame 21)
- C1orf162 (chromosome 1 open reading frame 162)
- CCL4 (C-C motif chemokine ligand 4)
- CCR2 (C-C motif chemokine receptor 2)
- CCR5 (C-C motif chemokine receptor 5)
- CD2 (CD2 molecule)
- CD244 (CD244 molecule)
- CD247 (CD247 molecule)
- CD300A (CD300a molecule)
- CD300LF (CD300 molecule like family member f)
- CD3D (CD3 delta subunit of T-cell receptor complex)
- CD3E (CD3 epsilon subunit of T-cell receptor complex)
- CD48 (CD48 molecule)
- CD5 (CD5 molecule)
- CD52 (CD52 molecule)
- CD53 (CD53 molecule)
- CD8A (CD8 subunit alpha)
- CD8B (CD8 subunit beta)
- CLEC12A (C-type lectin domain family 12 member A)
- CST7 (cystatin F)
- CTSW (cathepsin W)
- CX3CR1 (C-X3-C motif chemokine receptor 1)
- CYTH4 (cytohesin 4)
- CYTIP (cytohesin 1 interacting protein)
- DOK2 (docking protein 2)
- DPEP2 (dipeptidase 2)
- FCER1G (Fc epsilon receptor Ig)
- FCGR3A (Fc gamma receptor IIIa)
- FCGR3B (Fc gamma receptor IIIb)
- FCRL6 (Fc receptor like 6)
- FGD3 (FYVE, RhoGEF and PH domain containing 3)
- FGR (FGR proto-oncogene, Src family tyrosine kinase)
- GBP5 (guanylate binding protein 5)
- GIMAP4 (GTPase, IMAP family member 4)
- GIMAP5 (GTPase, IMAP family member 5)
- GIMAP7 (GTPase, IMAP family member 7)
- GNLY (granulysin)
- GPR65 (G protein-coupled receptor 65)
- GZMA (granzyme A)
- GZMB (granzyme B)
- GZMH (granzyme H)
- GZMK (granzyme K)
- HCK (HCK proto-oncogene, Src family tyrosine kinase)
- HCST (hematopoietic cell signal transducer)
- HK3 (hexokinase 3)
- IL10RA (interleukin 10 receptor subunit alpha)
- IL18RAP (interleukin 18 receptor accessory protein)
- ITGAL (integrin subunit alpha L)
- ITGAM (integrin subunit alpha M)
- ITGAX (integrin subunit alpha X)
- ITGB2 (integrin subunit beta 2)
- JAML (junction adhesion molecule like)
- KLRB1 (killer cell lectin like receptor B1)
- LCP2 (lymphocyte cytosolic protein 2)
- LILRA1 (leukocyte immunoglobulin like receptor A1)
- LILRB2 (leukocyte immunoglobulin like receptor B2)
- MNDA (myeloid cell nuclear differentiation antigen)
- MPEG1 (macrophage expressed 1)
- MYO1F (myosin IF)
- NCF1 (neutrophil cytosolic factor 1)
- NCF1B (neutrophil cytosolic factor 1B (pseudogene))
- NCF1C (neutrophil cytosolic factor 1C (pseudogene))
- NCF4 (neutrophil cytosolic factor 4)
- NKG7 (natural killer cell granule protein 7)
- PARVG (parvin gamma)
- PIK3R5 (phosphoinositide-3-kinase regulatory subunit 5)
- PLEK (pleckstrin)
- PRF1 (perforin 1)
- PSTPIP1 (proline-serine-threonine phosphatase interacting protein 1)
- PTPRC (protein tyrosine phosphatase receptor type C)
- RASAL3 (RAS protein activator like 3)
- RNASE6 (ribonuclease A family member 6)
- SASH3 (SAM and SH3 domain containing 3)
- SELL (selectin L)
- SIGLEC7 (sialic acid binding Ig like lectin 7)
- SIGLEC9 (sialic acid binding Ig like lectin 9)
- SIRPG (signal regulatory protein gamma)
- SLA (Src like adaptor)
- SNX20 (sorting nexin 20)
- TAGAP (T cell activation RhoGTPase activating protein)
- TBX21 (T-box transcription factor 21)
- TLR8 (toll like receptor 8)
- TMC8 (transmembrane channel like 8)
- TNFSF8 (TNF superfamily member 8)
- TRAF3IP3 (TRAF3 interacting protein 3)
- TRBC1 (T cell receptor beta constant 1)
- TRGC2 (T cell receptor gamma constant 2)
- TYROBP (transmembrane immune signaling adaptor TYROBP)
- UBASH3A (ubiquitin associated and SH3 domain containing A)
- VNN2 (vanin 2)
- WAS (WASP actin nucleation promoting factor)
- ZAP70 (zeta chain of T cell receptor associated protein kinase 70)
